# LIMK2 (LIM domain kinase 2)

Organism: Homo sapiens
Source: KEA3, STRING library
Content: functional partners from STRING

Associated proteins (1160):
CLIC6, GPT, GDF5, PPP4C, CLIC3, STRN, EFNB1, IGF2, CIB2, HSP90B1, ARHGEF12, CDC42EP4, DNAJA2, KIF22, PNRC1, RGS11, ARL3, CHFR, BMP8A, TONSL, PPM1L, APOA1, FRMD3, IGDCC3, CALM3,
DOK6, RTKN, RHOH, RAB39B, MOCS2, RRAS, NIM1K, GNG10, MS4A3, ARHGEF28, PTPRF, TSSK3, RAB42, PRKDC, TLR5, ARHGAP35, KIF23, NAV3, DERL1, CREBBP, EFNB3, GYS1, RPS12, GNA14, TRIB2,
ACTC1, MPDZ, FKBP15, PTPRH, RBMS1, LRRN3, PPM1K, FRS2, DLG5, TRIM35, PKLR, MYL9, RUFY1, PDZD7, GDF9, SMARCC2, CPEB3, GRAPL, TLR8, PDZK1, CTSB, MPP7, PIK3C2G, RASL11B, VPREB1,
UBE2U, INPP5D, TMEM236, CFL1, FRS3, ILKAP, NUDT12, BOLA2B, RAP2C, TSSK6, GPN2, BAZ1B, ANAPC10, DLG3, GRIP1, NAP1L5, VPS35, PTEN, ANKHD1, ARPC1A, RGS18, TRAF1, REM2, SSH2, SMG1,
BRWD1, BDNF, SH2D1B, RGS8, UFD1, ACSS3, CTBP2, SGK3, UBE2K, SKP1, RAB4A, NHERF2, ARL9, HSPBP1, TACC3, TAF7L, TNS2, TRAF6, SMAD5, MAP3K15, EIF1, DYRK3, APAF1, TP53RK, MRPL16,
SYNPO2L, PPM1A, KDM6B, PLCB1, RAPH1, RERGL, KIF1B, RABL2B, PPP1CB, PALS1, SFI1, MEF2C, KDM6A, INPP5B, ERAS, GDF3, ARL17A, PTPRE, LRCH4, ACTR3C, AZI2, ALG1, RHOD, IGHV4-38-2, CNDP1,
TES, ZFYVE21, NCALD, CCNA2, RGS1, PI4KB, RNF185, VRK2, MYLK, GDF10, SH3PXD2A, PHLPP2, ANKRD42, RPS27A, PRKAB1, SSH3, CPNE6, GDF2, SOS2, ADORA2B, GRIA1, PTPRA, NEK2, LNX2, C1QBP,
RIPK4, MTOR, PTPN12, TLR1, RHOJ, FXR1, CRKL, KIF20B, GDF1, ARL8B, MAP2K4, ABI1, ANK2, OS9, RGS20, CNKSR2, RNF151, CSNK2B, ETNK1, SLC37A2, PIM1, VAV1, PPP1CA, MMS22L, DOCK7,
XKR4, FXR2, RIMS3, SLC11A1, CIT, CD4, TESK2, POTEE, UAP1, ACTR3B, SHC2, MPHOSPH8, CPEB4, EEF2, CHN2, PARD6G, RGS6, FKBP1C, MAPK7, TLE3, PTPRN2, CDH10, TLR2, ECSIT, MBP,
CALM1, PPP3CB, SASH3, UBE2G1, ACTG2, ITSN2, ARL14, RGS21, PPP2R5A, PIM2, ARID4A, DLGAP5, KIF14, CORO1B, SYNJ2BP, EFNA3, LRRC49, SHC3, OR13C8, TMEM244, VAV3, FRAT2, AGRN, PUM1, GRAP,
SH2D1A, MSN, PELI3, TP53, CUL1, MAPK1, TRAF4, RAB14, NHERF1, TBCD, CYTIP, MAP2K1, ARF3, ACTR2, GEM, DOCK6, NAA25, RIT1, MAT2A, EFNB2, NEXN, CTSD, NASP, LNX1, RASL12,
TMTC1, CLIC1, SHROOM2, ALG11, TLR4, IGLL5, KIF13A, RASSF5, INF2, KRAS, ATP5MK, ITPKC, RDX, CETN2, SRGAP1, PTPRQ, FKBP7, UBE2E1, ARHGEF11, HDAC6, GNB2, PPP3CC, PTPN6, DMPK, ARF6,
WASF2, FBN1, SBF1, RGS17, ARL5B, ALB, HSPA13, YWHAZ, DPYSL2, PTPN22, BMP4, NUMBL, XKR8, ARL5A, ARL17B, SUPT20H, PTPN13, NDEL1, AMH, MYL2, PTPN3, FBXL20, AKTIP, BMP6, GNA11,
BMPR2, PDLIM3, MSTN, TRIB3, KIF11, ARL4C, SIL1, CAP2, PPP3CA, MAP3K6, UBE2S, CERS1, STK11, CAMK2A, SYNJ1, PLD1, PLCD4, PDLIM2, MICU2, RAP1B, PDLIM1, OCRL, IL10, CDH6, DOK2,
RHOBTB2, PIDD1, KIAA1614, NEDD9, ARF5, RESP18, BPTF, PELI1, UBE2I, SEPTIN4, RAB2B, LMNA, AKT1, UBE2E3, SHANK2, LRRK2, DLG1, GSN, PDPK1, PTPN2, PPP5C, FKBP10, FRAT1, ROCK1, GRIP2,
RGS9, TGFB1, PAG1, IGHV3-11, PPEF1, USH1C, RACGAP1, MON2, PLCB4, RGS12, INHBE, RGS14, FBN2, PTPRR, A1BG-AS1, FHDC1, AUH, CIB1, RAD51, JMY, MEF2D, NEURL3, STK38L, PTPRK, MRC2,
PPP2R5C, METTL27, ACTA2, OR2L8, RAP2A, LEFTY2, PELI2, GNAZ, PIK3C3, CDC42BPA, TPX2, TAB1, CPLANE2, PAK2, GALNT16, PUM2, RAPGEF1, ANXA2, SPAST, MAGEA9, FMNL1, GNAI2, PDLIM7, RAB12, WNT4,
CCDC85A, PLEC, PKN3, ADAMTS17, RYK, WASF1, SLC9A1, FAM174C, RGS5, RASGRF1, GDF6, ARL16, RAB2A, YWHAH, PDZRN3, SVEP1, FKBP5, UBE2R2, DLG4, PTPN20, PPM1G, TNFAIP1, HSP90AA1, SASH1, PLCZ1,
MAPK6, POTEI, TGFB2, TNKS, LSAMP, PPP1R12C, KIF3B, UNC119, TRIP6, CHKA, DNAJC27, RHOV, LMO7, CAMK2G, CDC42, HIPK3, PTPRC, CRK, TGFB3, ATP1A1, PTPN23, BMP10, ATXN2L, CDK4, RGS7,
DERL2, KIF5C, ERLEC1, ABR, GRID2IP, AXIN2, SHC1, FHL2, NRAS, TESK1, MPP1, DIP2B, INHBB, ZFYVE1, PRKCE, PLCB3, MAPK14, TMUB2, SPAG8, DIRAS1, GDF15, PPP1R12A, PRKCQ, ANO3, YWHAQ,
GPR61, RGS13, IRS1, ZNF622, UBE2O, FKBP1B, LRRK1, ZC3HC1, PPEF2, PDZD11, ARL8A, PLCL2, RNF6, ITGB1, PTPRS, EGFLAM, MATN4, HRAS, TSSK2, DOK4, MSRB3, RALA, PTPN5, AXIN1, LIMS4,
CHKB, LTBP2, PTPA, ANKS6, RGS2, ARHGDIA, ALG2, CDC42BPG, HELT, CASP3, PTPN14, KIF13B, PP2D1, PRKAA1, WASL, MISP, RAB11A, IGHV3-43D, RHOA, SSH1, NBR1, ACTG1, RGS10, WNT5A, RASSF3,
RRAS2, CBL, GDF11, RANBP10, RABL2A, ROCK2, PKN1, ELMO1, PRKAB2, FN1, MPP3, STMN1, SYNJ2, PPM1F, RHEBL1, RHEB, DRC8, CASK, CALM2, LDB3, RAB11B, RSAD2, OR2AK2, SLF1, CLIC2,
RPL10L, EYA1, REXO4, UBE2D2, PI4KA, HOXA6, ECT2, LYPLA1, WIPF1, BIRC6, PPP1CC, UBB, NF1, ACACB, LTBP3, RGS3, INPP5J, IRS2, MGST1, DBR1, EPS15, POTEJ, GRB2, NUMB, AGR2,
TSSK1B, PTPN4, MAPK4, RAB4B, IRF5, CPEB2, GART, H1-1, SHC4, GRIN1, MAT1A, PIK3CG, FKBP9, MEF2A, UBE2C, DUSP18, KIF1C, UBE2B, SYT2, GAK, DUSP16, UAP1L1, MARCHF11, KICS2, DIRAS2,
WDR64, SFRP1, IL16, LMO2, IGF1, NET1, PRKAA2, DMC1, IP6K3, RAB39A, TLR9, CCDC174, MAGI3, ARF1, MYSM1, TTC1, CDK16, GPT2, RAB24, LIMS2, GYS2, RASGEF1B, CDC42BPB, PARD3B, RHOT1,
SESTD1, USP38, KCNG1, VAPA, LRGUK, MYH9, RAC1, MAPK13, PAK5, PIK3CB, GPR37L1, PPM1N, MATN2, MCTP2, UBE2W, KIDINS220, RGS4, FBLL1, BMP5, EFNA4, NAV2, TLR7, TRAF3, PTPRJ, TRAF7,
SIN3A, LIMS3, PTPRT, DAAM1, DVL2, BMP8B, PPP5D1P, ARL4A, TTBK2, TLR6, PFKL, CLIC5, RHBDL3, ARHGAP5, FZD4, PAAF1, BMP15, LRRC69, PTPRD, TSPYL2, ARL11, RFC4, DAB2, TBKBP1, DOK7,
GGA2, ZCCHC12, GDF7, UBE2Z, PDLIM5, PDXP, CAP1, VASP, LIMS1, FKBP2, MIB1, SPRED1, CTNNB1, RAD51D, PMCH, GAPDH, RTN4R, TPPP, PRKCH, EFHC2, RASD1, KIF5B, LEFTY1, HUNK, MIB2,
NLRP11, PLCD1, PARD6A, NANOS1, CPVL, RPL10, NTF4, GTF2IRD1, RHOU, IQGAP1, PLXNA1, RAD51B, TGFB1I1, HSPB1, SCAF11, CBLC, CFL2, NCK1, ATXN2, LRRN1, ARHGEF7, NODAL, PKN2, PLPP5, MAP2K5,
ARHGAP19, FBL, PDZD2, TLE4, ANKRD40, SLC35B2, NLN, RND2, RSU1, RAB25, CNDP2, ARL5C, CLTB, CBLB, PPP2CA, SEC61B, PLCH2, REL, CDC25B, NME8, CETN3, NCAM2, FKBP6, ENTREP1, ANK1,
EZR, STRN4, SRRM2, SYT1, PML, PTPRZ1, ARPC1B, YWHAE, FKBP8, ANK3, PLEK, TNFRSF1A, RPS6KB2, BPHL, ARHGAP22, UGGT2, INHA, SHROOM3, RALB, OR2L3, DENND3, MYL12B, ABT1, AFF3, TAMALIN,
ZYX, STK40, CTBP1, BMP7, LIMK1, STRN3, ZSCAN1, RLBP1, EP300, BCL3, INPP1, MAP3K5, EFNA2, PIGA, PPP6C, RHOF, WASF3, SHANK1, TLR3, CDKN2B, FOS, CTSO, RAP2B, EFNA5, ARF4,
ELK1, ARHGEF2, DCLK2, LRIG3, ARHGAP32, PPTC7, LRIT1, UBE2J1, BMP2, INPP5E, MZF1, LINGO1, AURKA, COLEC12, DVL3, GNPTG, AKAP3, RBM11, NUDT5, RAP1A, LURAP1, RGS19, PARD6B, RNF41, ARHGDIG,
GNB1L, CARS1, KIFC3, SOS1, TRAF5, FKBP1A, TRRAP, ACTB, APBA3, SLC17A7, CRELD2, INHBA, RAC2, MAPK12, KIF5A, CLIC4, RASL10A, CALB1, NGEF, PLCD3, CDK14, TMEM191B, BOLA2, RASL10B, PHF21A,
UBE2L3, ADORA2A, MYL6B, ATP7A, YWHAG, USP32, PATJ, RIT2, UBE2D1, DIAPH2, APOL1, PTPRN, MYO9A, HGS, AGXT2, HELZ2, PDP2, SIN3B, RERG, PPP2R5E, NNAT, CDKN2A, GNB4, PHLDA1, TMEM87B,
UBE2E2, CDK18, HACE1, ZFYVE19, CENPE, TRIM23, UBE2A, RPTOR, MRAS, CORO2A, EFNA1, UBE2D3, DIAPH3, UGP2, GNA15, CDH1, SLC11A2, AOPEP, APOL2, KIF20A, SAMD5, VCL, ACER3, GNA13, MRPL40,
TLR10, PTPRB, CLIP4, PDRG1, ACTN4, INS, RABGAP1, BAIAP2, CASKIN2, PRODH2, ENAH, UBE2T, PFN4, CREB1, TRIB1, RHOT2, WIF1, WAS, LLGL2, FN3K, SCG5, ARL15, ITPKB, PTPN21, WHRN,
FRMPD2, KIF16B, FZD3, CACTIN, EBPL, IGSF21, PAK1, TTN, COQ8A, PKM, MYL7, RAC3, PPP1R12B, ABI2, DOK3, INS-IGF2, EPS15L1, PFN2, PADI1, APC2, MYL12A, HDGF, FLNA, MYO9B, DNASE1,
ARHGEF25, CDC37, PAK4, PTPN18, SRC, OMG, CD180, DOK5, MELK, COL24A1, BARD1, NOTCH1, ARHGEF6, RHOB, ETV6, TIAM1, MARK2, XRCC3, ETNK2, EYS, UBE2L6, GNB1, GOPC, ANKRD22, GNB5,
NEURL1, PTK2, PTPRM, MAPK11, ARL6, NHERF4, PPP2CB, STAT3, FKBP14, E2F6, HSP90AB1, PLCH1, PPP2R5B, CTTN, MYC, DIAPH1, DDX55, IMPA1, REM1, FKBP11, CETN1, GLOD4, FMR1, DAAM2, RASGEF1C,
DIRAS3, INPP5K, DOK1, CCND1, PAK3, SFN, GSTO2, RND3, TAF7, ADCK2, RRAD, IRS4, ANKRD17, CDH9, PTPN11, AURKB, ACTR3, RHOBTB1, RHO, INPPL1, ATR, NEURL4, NGF, PXN, TNKS2,
SYNPO2, TRAP1, PTPN7, ANKRD44, ST7L, LONRF2, SMARCC1, MAPK3, PLCE1, PTPRG, FKBP3, PPM1B, ARPC2, PDP1, KLHL29, PARD3, PLCB2, MAPK15, PPP2R5D, PTPN1, SUGT1, PDLIM4, TIAM2, PIKFYVE, NTF3,
ARL10, PTPRU, DERL3, HSPG2, ITGA5, GPRASP2, LRIT3, ASPH, DVL1, CDK5R2, PLCG1, NCK2, RHOQ, APC, RND1, SAR1A, UMPS, DSTN, GSTO1, CDH8, SPP1, ARL4D, FAF1, ELN, PDZRN4,
TMEM35A, PLCL1, FZD9, SEPTIN5, POTEF, PTPN9, H3-7, MAP2K2, NEURL1B, ABI3, TSSK4, RASL11A, SRF, PLCG2, RFC2, GRAP2, CPNE4, PIM3, PPM1E, FMN1, TRAF2, FKBP4, RABGEF1, ARL13B, PPM1D,
PFN1, CARS2, YWHAB, PLA2G4A, ITSN1, ATAD2B, DLG2, RASSF9, ZNF22, OR2L13, IGHV3-15, INHBC, BMP3, ALG1L1P, UBE2N, RGS16, PASK, PTPRO, ARL1, BUB1B-PAK6, RHOBTB3, KIF1A, ALG1L2, KHDC1, RAD51C,
RHOC, PRKCD, RHOG, RASD2, UNC79, GTF2I, CDC34, SAMSN1, VAV2, UBE2D4
